Organism: Homo sapiens
Source: Probes & Drugs

Targets (7):
- PTPN1 (protein tyrosine phosphatase non-receptor type 1): biochemical pActivity 4.04
- AMPC: biochemical pActivity 5.45
- UBE2N (ubiquitin conjugating enzyme E2 N): biochemical pActivity 5.12
- CYP19A1 (cytochrome P450 family 19 subfamily A member 1): biochemical pActivity 5.3
- GSK3B (glycogen synthase kinase 3 beta): biochemical pActivity 4.0
- RORC (RAR related orphan receptor C): biochemical pActivity 6.15
- SLCO1A2 (solute carrier organic anion transporter family member 1A2): inhibitor

Compound: NARINGIN
